GO term: response to mechanical stimulus
Species: Mus musculus
Database: Gene Ontology annotations
Description: Any process that results in a change in state or activity of a cell or an organism (in terms of movement, secretion, enzyme production, gene expression, etc.) as a result of a mechanical stimulus.
Identifier: GO:0009612
Synonyms: mechanical stimulus response
Parent terms: is a response to external stimulus; is a response to abiotic stimulus
Child terms with annotated genes: mechanosensory behavior (17); response to auditory stimulus (36); response to muscle stretch (24); detection of mechanical stimulus (70); cellular response to mechanical stimulus (105); response to ultrasound (1)
Aspect: biological process
Evidence codes: IBA biological aspect of ancestor; IDA direct assay; IEA electronic annotation; IEP expression pattern; IMP mutant phenotype; ISO sequence orthology; ISS sequence or structural similarity

Genes annotated directly (22):
- Chi3l1 (chitinase 3 like 1): involved in, ISS; IEA
- Piezo2 (piezo-type mechanosensitive ion channel component 2): involved in, IMP PMID:24717433; IDA PMID:38568807; IDA PMID:41349545
- Asic3 (acid-sensing ion channel 3): acts upstream of or within, IMP PMID:11754838; IMP PMID:12060708
- Arrdc2 (arrestin domain containing 2): acts upstream of or within, IDA PMID:38314723
- Large1 (LARGE xylosyl- and glucuronyltransferase 1): acts upstream of or within, IMP PMID:21628317
- Asic2 (acid-sensing ion channel 2): acts upstream of or within, IMP (occurs in neuron; occurs in skin) PMID:11069180
- Kcnq2 (potassium voltage-gated channel, subfamily Q, member 2): acts upstream of or within, IMP PMID:24687876; IMP PMID:26733196
- Oxt (oxytocin): involved in, ISS
- Slco1b2 (solute carrier organic anion transporter family, member 1b2): acts upstream of or within, IMP PMID:29337310
- Atat1 (alpha tubulin acetyltransferase 1): involved in, IMP PMID:27976998
- Tuba1a (tubulin, alpha 1A): involved in, IMP PMID:27976998
- Krt5 (keratin 5): involved in, IMP PMID:11408584
- Mapk8 (mitogen-activated protein kinase 8): involved in, IBA
- Arrdc3 (arrestin domain containing 3): acts upstream of or within, IDA PMID:38314723
- P2rx3 (purinergic receptor P2X, ligand-gated ion channel, 3): acts upstream of or within, IMP PMID:11466438
- Cntnap2 (contactin associated protein-like 2): involved in, IMP (part of response to pain) PMID:29429934
- Col6a1 (collagen, type VI, alpha 1): acts upstream of or within, IMP PMID:19248115
- P2rx7 (purinergic receptor P2X, ligand-gated ion channel, 7): acts upstream of or within, IMP PMID:16269410
- Lhfpl5 (lipoma HMGIC fusion partner-like 5): acts upstream of or within, IMP (occurs in cochlea auditory hair cell) PMID:36917610
- Fbn1 (fibrillin 1): involved in, IMP PMID:16439805; IEA
- Kcnq3 (potassium voltage-gated channel, subfamily Q, member 3): acts upstream of or within, IMP PMID:26733196
- Lrp11 (low density lipoprotein receptor-related protein 11): involved in, IEP (occurs in amygdala) PMID:25262641; IEA

Genes annotated directly: involved in, IEA (38):
Tnfrsf11a, Phgdh, Slc7a5, Ptch1, Mbd2, Jund, Angpt2, Gdf5, Slc6a9, Btg2, Ankrd23, Kcna5, Bdkrb1, Endog, Jun, Psat1, Atp1a2, Rcan1, Postn, Mmp14, Ihh, Ccl2, Col1a1, Txnip, Capn2,
Fosb, Cars1, Fos, Mpo, Scel, Sun1, Meis2, Psph, Igfbp2, Sost, Map1b, Ccnb1, Grin2b

Genes annotated directly: involved in, ISO (6):
Cav1, Lck, Atr, Thbs1, Clcn6, Cd36

Genes annotated directly: involved in, ISO; IEA (4):
Gata4 Mmp2 P2ry1 Smpd2

Further genes annotated to more specific terms (207):
Abhd12 Abl2 Adgrv1 Akt1 Ankrd1 Ankrd2 Ano3 Aqp1 Arhgdia Atoh7 Atp1a1 Atp2b2 Atp8a2 AU040320 Bace1 Bad Bag3 Bak1 Bcl10 Bmp6 Bnip3 Cacnb3 Calb1 Casp2 Casp8
Cav3 Cd40 Chek1 Chrna10 Chrna5 Chrna9 Chuk Cnn2 Col11a1 Cradd Csrp3 Ctnnb1 Cxcl12 Cxcr4 Cyba D130043K22Rik Dag1 Ddr2 Dmd Drd2 Edn1 Ednra Ercc8 Etv1 F11r
Fadd Fgf2 Foxp2 Fyn Gadd45a Gap43 Gclc Gfi1 Got1 Gpi1 Grm8 Gsk3b Gsn Habp4 Hpn Hsp90aa1 Htr2a Htr7 Htt Igf1 Il18 Il1b Irf1 Itga2 Itgb3
Jup Kcna1 Kcnc1 Kcnj2 Kcnk2 Kcnk4 Kcnq1 Kit Ltbr Mag Map2k4 Map3k14 Mapk14 Mapk3 Mdk Mir101b Mir1192 Mir125b-1 Mir143 Mir148b Mir154 Mir1895 Mir194-2 Mir1957a Mir208a
Mir214 Mir26a-1 Mir26a-2 Mir300 Mir301 Mir3092 Mir3473c Mir376a Mir379 Mir410 Mir495 Mir511 Mir5128 Mir5621 Mir652 Mir665 Mir691 Mir695 Mir760 Mir92-2 Mkks Mkx Myc Myd88 Neurog1
Nfkb1 Nfkbia Nos1 Nos3 Nppa Nrxn1 Nrxn2 Ntrk1 Otof Pawr Pax2 Pcdh15 Pde2a Pdzd7 Pecam1 Phf24 Piezo1 Pik3ca Pjvk Pkd1 Pkd1l1 Pkd1l2 Pkd1l3 Pkd2 Pkd2l1
Pkd2l2 Pkdrej Plec Ptger4 Ptn Ptpn11 Ptprq Rac1 Raf1 Rela Rest Ripor2 Ryr2 Scn10a Scn11a Scn1a Scn9a Scx Serpine2 Shank3 Slc12a2 Slc1a3 Slc26a5 Slc2a1 Slc38a2
Slc8a1 Slc9a1 Slitrk6 Sox2 Sox9 Stra6 Strbp Strc Tacr1 Tcap Tek Tgfb1 Tifab Tlr3 Tlr4 Tlr7 Tlr8 Tmc1 Tmc2 Tmem120a Tmem150c Tmem87a Tnf Tnfrsf1a Tnfsf14
Trpa1 Ttn Ucn Usp53 Whrn Wnt11 Xpc
